GO term: chondroitin-glucuronate 5-epimerase activity
Species: Homo sapiens
Database: Gene Ontology annotations
Description: Catalysis of the reaction: chondroitin D-glucuronate = dermatan L-iduronate.
Identifier: GO:0047757
Parent terms: is a racemase and epimerase activity, acting on carbohydrates and derivatives
Aspect: molecular function
Evidence codes: EXP inferred from experiment; IBA biological aspect of ancestor; IDA direct assay; IEA electronic annotation; TAS traceable author statement

Genes annotated directly (2):
- DSE (dermatan sulfate epimerase): enables, IDA PMID:16505484; EXP PMID:19004833; EXP PMID:7092807; TAS; 2 more
- DSEL (dermatan sulfate epimerase like): enables, TAS; IBA; IEA
